maturity-onset diabetes of the young type 2
Xenopus tropicalis, Alliance of Genome Resources disease annotations

A maturity-onset diabetes of the young that has material basis in heterozygous mutation in the GCK gene on chromosome 7p13.

Identifier: DOID:0111100
Synonyms: maturity-onset diabetes of the young, type II; MODY2; MODY, Glucokinase-Related; MODY, type 2; MODY, type II
Parent terms: is a maturity-onset diabetes of the young
Evidence codes: IEA electronic annotation

Associated genes (1):
- gck (glucokinase (hexokinase 4)): implicated via orthology, IEA based on GCK (Hsa), Gck (Mmu)
